# bmp5

Organism: Homo sapiens
Source: Harmonizome dataset GeneRIF Biological Term Annotations
Set type: biological term
Association: gene-biological term associations from literature-supported statements describing functions of genes
Measurement: association by literature curation

bone morphogenetic protein 5. This gene encodes a member of the bone morphogenetic protein family which is part of the transforming growth factor-beta superfamily. The superfamily includes large families of growth and differentiation factors. Bone morphogenetic proteins were originally identified by an ability of demineralized bone extract to induce endochondral osteogenesis in vivo in an extraskeletal site. These proteins are synthesized as prepropeptides, cleaved, and then processed into dimeric proteins. This protein may act as an important signaling molecule within the trabecular meshwork and optic nerve head, and may play a potential role in glaucoma pathogenesis. This gene is differentially regulated during the formation of various tumors. [provided by RefSeq, Jul 2008] (NCBI Entrez Gene Database, 653)

Genes (6):
BMP2, BMP7, BMP5, CASP3, IRS2, PBOV1
